Organism: Saccharomyces cerevisiae S288C
Source: Saccharomyces Genome Database phenotype annotations

Genes whose perturbation gives this phenotype (1):
- NMT1 (glycylpeptide N-tetradecanoyltransferase NMT1): conditional, classical genetics, permissive temperature (22°C), unable to grow in the presence of palmitic acid at temperatures between 22 and 37 deg C PMID:4590462

Phenotype: utilization of carbon source: absent (hexadecanoic acid)
Parent terms: is a utilization of carbon source: absent
